Organism: Caenorhabditis elegans
Source: WormEnrichr library GO Molecular Function AutoRIF
Set type: genes linked to the term through PubMed papers that mention both

Genes (32):
- sfa-1 (Branchpoint-bridging protein)
- dhs-21 (L-xylulose reductase)
- alh-13 (Glutamate 5-kinase)
- cysl-3 (Cysteine synthase 3)
- ran-1 (GTP-binding nuclear protein ran-1)
- sqv-3 (Xylosylprotein 4-beta-galactosyltransferase)
- fbp-1 (Fructose-1,6-bisphosphatase isozyme 2)
- acdh-1 (Short/branched chain specific acyl-CoA dehydrogenase, mitochondrial)
- vit-5 (Vitellogenin-5)
- nhr-23 (Nuclear hormone receptor family member nhr-23)
- ahcy-1 (Adenosylhomocysteinase)
- F40A3.3 (Phosphatidylethanolamine-binding protein;Phosphatidylethanolamine-binding protein homolog F40A3.3)
- eef-2 (Elongation factor 2)
- icl-1 (Malate synthase)
- dhrs-4 (Dehydrogenase/reductase SDR family member 4)
- hsp-4 (Endoplasmic reticulum chaperone BiP homolog;Heat shock 70 kDa protein D)
- vit-2 (Vitellogenin-2)
- hsd-3 (3-beta hydroxysteroid dehydrogenase/isomerase domain-containing protein)
- rsp-3 (putative splicing factor, arginine/serine-rich 3)
- gst-4 (Glutathione S-transferase 4)
- pyp-1 (Inorganic pyrophosphatase 1)
- alh-6 (Aldehyde dehydrogenase domain-containing protein;L-glutamate gamma-semialdehyde dehydrogenase)
- hxk-1 (Phosphotransferase)
- elo-1 (Long chain fatty acid elongase 1)
- asp-1 (Aspartic protease 1)
- Y105E8A.20 (Methionine--tRNA ligase)
- let-767 (Very-long-chain 3-oxooacyl-coA reductase let-767)
- ZK1128.7 (SHSP domain-containing protein)
- adh-1 (Alcohol dehydrogenase 1)
- K07C5.2 (NADP-dependent oxidoreductase domain-containing protein)
- enpl-1 (Endoplasmin homolog)
- alh-1 (Aldehyde dehydrogenase domain-containing protein;aldehyde dehydrogenase (NAD(+)))

Gene set: alcohol dehydrogenase (NADP+) activity (GO:0008106)
